regulation of myoblast differentiation (GO:0045661)
Homo sapiens, miEAA, GO Annotations indirect mature

microRNAs (146):
- hsa-let-7a-5p
- hsa-miR-1-3p
- hsa-miR-100-3p
- hsa-miR-103a-2-5p
- hsa-miR-124-3p
- hsa-miR-1271-5p
- hsa-miR-1277-5p
- hsa-miR-128-3p
- hsa-miR-1321
- hsa-miR-148b-3p
- hsa-miR-149-3p
- hsa-miR-1537-5p
- hsa-miR-15a-5p
- hsa-miR-15b-5p
- hsa-miR-16-5p
- hsa-miR-181a-5p
- hsa-miR-181b-5p
- hsa-miR-181c-5p
- hsa-miR-181d-5p
- hsa-miR-182-5p
- hsa-miR-183-5p
- hsa-miR-193b-5p
- hsa-miR-195-5p
- hsa-miR-208a-5p
- hsa-miR-208b-5p
- hsa-miR-214-3p
- hsa-miR-216a-3p
- hsa-miR-219a-5p
- hsa-miR-27a-3p
- hsa-miR-27b-3p
- hsa-miR-3074-5p
- hsa-miR-30a-3p
- hsa-miR-30a-5p
- hsa-miR-30b-5p
- hsa-miR-30c-5p
- hsa-miR-30d-3p
- hsa-miR-30d-5p
- hsa-miR-30e-3p
- hsa-miR-30e-5p
- hsa-miR-3140-3p
- hsa-miR-3148
- hsa-miR-3150b-3p
- hsa-miR-3157-5p
- hsa-miR-3182
- hsa-miR-3185
- hsa-miR-335-3p
- hsa-miR-34a-5p
- hsa-miR-3614-3p
- hsa-miR-3619-5p
- hsa-miR-3667-3p
- hsa-miR-3681-3p
- hsa-miR-3686
- hsa-miR-376a-5p
- hsa-miR-382-5p
- hsa-miR-3910
- hsa-miR-3918
- hsa-miR-3942-5p
- hsa-miR-3944-5p
- hsa-miR-3977
- hsa-miR-423-3p
- hsa-miR-423-5p
- hsa-miR-424-5p
- hsa-miR-4270
- hsa-miR-4297
- hsa-miR-4303
- hsa-miR-4320
- hsa-miR-4433a-5p
- hsa-miR-4441
- hsa-miR-4445-5p
- hsa-miR-449a
- hsa-miR-4504
- hsa-miR-4649-3p
- hsa-miR-4662a-5p
- hsa-miR-4685-5p
- hsa-miR-4689
- hsa-miR-4693-3p
- hsa-miR-4703-5p
- hsa-miR-4709-3p
- hsa-miR-4718
- hsa-miR-4720-3p
- hsa-miR-4728-3p
- hsa-miR-4728-5p
- hsa-miR-4739
- hsa-miR-4753-3p
- hsa-miR-4756-5p
- hsa-miR-4760-5p
- hsa-miR-4765
- hsa-miR-4768-5p
- hsa-miR-4782-3p
- hsa-miR-4784
- hsa-miR-495-5p
- hsa-miR-497-5p
- hsa-miR-498-5p
- hsa-miR-4999-5p
- hsa-miR-506-3p
- hsa-miR-508-3p
- hsa-miR-5190
- hsa-miR-548a-3p
- hsa-miR-548an
- hsa-miR-548ar-3p
- hsa-miR-548at-5p
- hsa-miR-548av-3p
- hsa-miR-548az-3p
- hsa-miR-548e-3p
- hsa-miR-548f-3p
- hsa-miR-548g-3p
- hsa-miR-5581-5p
- hsa-miR-5582-3p
- hsa-miR-5586-3p
- hsa-miR-5692b
- hsa-miR-5692c
- hsa-miR-581
- hsa-miR-6081
- hsa-miR-6083
- hsa-miR-6132
- hsa-miR-624-3p
- hsa-miR-6499-3p
- hsa-miR-6507-5p
- hsa-miR-6510-5p
- hsa-miR-656-3p
- hsa-miR-6732-5p
- hsa-miR-6734-3p
- hsa-miR-6754-5p
- hsa-miR-6766-3p
- hsa-miR-6768-3p
- hsa-miR-6785-5p
- hsa-miR-6809-3p
- hsa-miR-6832-3p
- hsa-miR-6833-3p
- hsa-miR-6836-5p
- hsa-miR-6837-5p
- hsa-miR-6838-5p
- hsa-miR-6858-5p
- hsa-miR-6868-3p
- hsa-miR-6883-5p
- hsa-miR-6895-5p
- hsa-miR-7113-5p
- hsa-miR-7162-3p
- hsa-miR-761
- hsa-miR-7852-3p
- hsa-miR-8061
- hsa-miR-8062
- hsa-miR-8070
- hsa-miR-95-5p
- hsa-miR-96-5p
- hsa-miR-98-5p
